HP_ABNORMAL_PANCREATIC_DUCT_MORPHOLOGY
Homo sapiens, MSigDB 2026.2.Hs, Human Phenotype Ontology

Abnormal pancreatic duct morphology. Any structural anomaly of the pancreatic duct, which is the tubular structure that collects exocrine pancreatic secretions and transports them to the duodenum. [PMID:24265565]

Exact source: HP:0030992

Members (5):
- NEK8 (NIMA related kinase 8)
- SPINK1 (serine peptidase inhibitor Kazal type 1)
- CTRC (chymotrypsin C)
- NPHP3 (nephrocystin 3)
- FLNB (filamin B)
